Defective ACY1 causes encephalopathy
Homo sapiens, Harmonizome dataset Reactome Pathways 2014

Set type: pathway

Genes (21):
- AKR7L (aldo-keto reductase family 7 like (gene/pseudogene))
- CYP3A5 (cytochrome P450 family 3 subfamily A member 5)
- AKR7A2 (aldo-keto reductase family 7 member A2)
- GGT2P (gamma-glutamyltransferase 2, pseudogene)
- GGT3P (gamma-glutamyltransferase 3 pseudogene)
- AKR7A3 (aldo-keto reductase family 7 member A3)
- CYP1A2 (cytochrome P450 family 1 subfamily A member 2)
- DPEP1 (dipeptidase 1)
- GGT7 (gamma-glutamyltransferase 7)
- GGT1 (gamma-glutamyltransferase 1)
- DPEP2 (dipeptidase 2)
- DPEP3 (dipeptidase 3)
- MGST1 (microsomal glutathione S-transferase 1)
- CYP3A4 (cytochrome P450 family 3 subfamily A member 4)
- MGST3 (microsomal glutathione S-transferase 3)
- GGT5 (gamma-glutamyltransferase 5)
- GGT6 (gamma-glutamyltransferase 6)
- CYP2A13 (cytochrome P450 family 2 subfamily A member 13)
- ACY1 (aminoacylase 1)
- ACY3 (aminoacylase 3)
- MGST2 (microsomal glutathione S-transferase 2)
